Set: KMS-11
Species: Homo sapiens
Database: Harmonizome dataset COSMIC Cell Line Gene CNV Profiles
Description: KMS-11 cell line was derived from four patients with multiple myeloma. These cells represent a later stage of B-cell differentiation, and shows characteristics of plasma cells by secreting surface kappa chain immunoglobulins. (Experimental Factor Ontology, EFO_0005694)
Set type: cell line
Association: gene-cell line associations by copy number variation of gene across cell lines
Measurement: copy number variation by microarray

Low copy number (4):
WWOX HLA-H HLA-J HCG4B
